microRNA set: NSUN3
Species: Homo sapiens
Database: miEAA, NPInter precursor

microRNAs (2):
- hsa-mir-107
- hsa-mir-6838
